Organism: Homo sapiens
Source: CellMarker 2.0
Tissue: Transformed artery
Condition: normal

Marker genes (19):
- ADGRG6 (adhesion G protein-coupled receptor G6): experiment (PMID 31501518)
- BST2 (bone marrow stromal cell antigen 2): experiment (PMID 31501518)
- CD99 (CD99 molecule (Xg blood group)): experiment (PMID 31501518)
- CDH5 (cadherin 5): experiment (PMID 31501518)
- CDX2 (caudal type homeobox 2): experiment (PMID 31501518)
- CLEC14A (C-type lectin domain containing 14A): experiment (PMID 31501518)
- DLL4 (delta like canonical Notch ligand 4): experiment (PMID 31501518)
- GJA4 (gap junction protein alpha 4): experiment (PMID 31501518)
- GJA5 (gap junction protein alpha 5): experiment (PMID 31501518)
- KCNK17 (potassium two pore domain channel subfamily K member 17): experiment (PMID 31501518)
- KDR (kinase insert domain receptor): experiment (PMID 31501518)
- NRP2 (neuropilin 2): experiment (PMID 31501518)
- PECAM1 (platelet and endothelial cell adhesion molecule 1): experiment (PMID 31501518)
- PLVAP (plasmalemma vesicle associated protein): experiment (PMID 31501518)
- RAMP2 (receptor activity modifying protein 2): experiment (PMID 31501518)
- TM4SF1 (transmembrane 4 L six family member 1): experiment (PMID 31501518)
- TMEM100 (transmembrane protein 100): experiment (PMID 31501518)
- TSPAN7 (tetraspanin 7): experiment (PMID 31501518)
- UNC5B (unc-5 netrin receptor B): experiment (PMID 31501518)

Cell type: Epithelial cell, Transformed artery
Cell Ontology: CL:0000066
Papers: Tracing the first hematopoietic stem cell generation in human embryo by single-cell RNA sequencing. Cell research 2019 (PMID 31501518)
